microRNA set: Coronary Vessels
Species: Homo sapiens
Database: miEAA, miRWalk Organs mature

microRNAs (4):
- hsa-miR-1-3p
- hsa-miR-216a-5p
- hsa-miR-217-5p
- hsa-miR-31-5p
